Organism: Homo sapiens
Source: Rat Genome Database disease ontology annotations
Evidence codes: IAGP association of genotype and phenotype

Genes annotated directly (1):
- WT1 (WT1 transcription factor): IAGP from ClinVar PMID:25741868

Disease: B-lymphoblastic leukemia/lymphoma MLL rearranged
A B-lymphoblastic leukemia/lymphoma that is characterized by the presence of lymphoblasts that carry a translocation between the KMT2A gene at 11q23.3 and another gene partner resulting in the production of a KMT2A related fusion protein.
Identifier: DOID:0080644
Synonyms: B-ALL KMT2A rearranged; B-lymphoblastic leukemia/lymphoma KMT2A rearranged; B lymphoblastic leukemia/lymphoma with t(v;11q23); MLL rearranged; B LYMPHOBLASTIC LEUKEMIA/LYMPHOMA WITH T(V;11Q23.3); B-lymphoblastic leukemia/lymphoma with t(v;11q23.3);KMT2A rearranged; MIXED PHENOTYPE ACUTE LEUKEMIA WITH T(V;11Q23.3)
Parent terms: is a B-lymphoblastic leukemia/lymphoma
